Organism: Homo sapiens
Source: Gene Ontology annotations
Aspect: biological process
Evidence codes: IBA biological aspect of ancestor; IDA direct assay; IEA electronic annotation; IMP mutant phenotype; ISS sequence or structural similarity; TAS traceable author statement

Genes annotated directly (13):
- MAPT (microtubule associated protein tau): involved in, TAS PMID:26609151
- NMNAT2 (nicotinamide nucleotide adenylyltransferase 2): involved in, ISS PMID:30304512
- VASH2 (vasohibin 2): involved in, IMP PMID:31324789
- SVBP (small vasohibin binding protein): involved in, IMP PMID:31324789
- MGARP (mitochondria localized glutamic acid rich protein): involved in, ISS
- L1CAM (L1 cell adhesion molecule): involved in, IDA PMID:20621658; IEA
- NEFH (neurofilament heavy chain): involved in, IMP PMID:7536898; IBA; IEA
- CAMSAP2 (calmodulin regulated spectrin associated protein family member 2): involved in, IDA PMID:24908486; IEA
- ZPR1 (ZPR1 zinc finger): involved in, IMP PMID:22422766; ISS; IEA
- MARK2 (microtubule affinity regulating kinase 2): involved in, ISS (occurs in hippocampal neuron; results in development of axon; part of establishment or maintenance of cell polarity regulating cell shape) PMID:16717194
- MAPK8IP3 (mitogen-activated protein kinase 8 interacting protein 3): involved in, ISS
- GRM7 (glutamate metabotropic receptor 7): involved in, IMP PMID:33500274
- MAP7D2 (MAP7 domain containing 2): involved in, ISS; IEA

Genes annotated directly: involved in, IBA (18):
NEUROG3, OLIG3, SLC25A46, OLIG2, NEUROG1, NEUROD1, BHLHE22, NEUROD6, GPM6B, NEUROG2, BHLHE23, PLP1, OLIG1, NEUROD2, NEUROD4, ATOH1, ATOH7, BHLHA15

Further genes annotated to more specific terms (293):
TENM1, B4GALT5, POTEF, EPHA7, EFNB2, SIAH1, AFG3L2, SZT2, STXBP1, ARHGAP35, APLP1, CDK5, NEXN, SHH, PPP1R8, PTPRH, NPTX1, CELSR3, PARD6B, SEMA3C, CSPG5, BDNF, TUBB3, EPHA6, TRIO,
NPTN, DSCAML1, PRKCA, MAP1B, ARK2C, ANOS1, EPHB6, NRP1, CDK5R2, CDHR2, COBL, SEMA3E, LHX9, APOD, C12orf57, PLXNA4, APLP2, EPHB1, PPP3CB, ACTB, CNTN2, RIC1, DSCAM, PRKG1, EFNA4,
LLGL1, WNT7B, PLA2G10, CNTN4, RPS6KA5, DCC, RAB8A, SMO, SEMA6C, SEMA4A, ECE1, CNTN5, SEMA5B, NFIB, TSPO, VEGFA, PTCH1, SLITRK6, LGR6, SMN1, EDN1, KALRN, NRP2, C9orf72, NTNG2,
CELSR1, ARHGEF25, ULK1, SEMA3B, SEMA4D, SSNA1, PGRMC1, TNFRSF21, VANGL2, PAX2, SEMA4G, NCAM1, ROBO2, NOTCH1, FOLR1, RAB10, MEGF8, ZDHHC17, PALLD, CDK5R1, EDNRA, BRSK1, DPYSL5, WNT5A, RAB3A,
BRSK2, MTR, MAP1S, GDNF, FEZ2, SLITRK4, NFASC, CELSR2, SLITRK5, EFNA3, UNC5B, FLRT3, LMO4, TENM4, ACTL8, LHX1, APP, MAP1A, NOTCH2, OPHN1, EMB, SEMA3G, FZD3, RELN, ITGA4,
PLEKHG4, FGF8, DHFR, PAFAH1B1, VASP, MYPN, CNTN6, TRIM46, SCN1B, JAK2, PLEKHG4B, BOC, NOTCH3, NTN3, DCHS2, LGI1, NPR2, ROBO3, DOCK7, MYOT, FEZ1, TSKU, SLIT2, CASP3, BSG,
EFNA1, DRD2, PARD3, NEO1, CHRNB2, FYN, POTEJ, SEMA4C, ULK2, CXCL12, PITPNA, PRKCQ, CNTN1, FOXB1, PTEN, PAK3, SEMA5A, OTX2, SEMA6D, PTPRJ, SLITRK1, KIFBP, EPHA8, TAOK2, SPG11,
CCK, BAIAP2, RAC1, GLI2, S100B, APBB1, DAG1, AUTS2, NRCAM, CYFIP2, EVL, EPHB3, EPHA5, GAP43, PTK7, KIAA1755, PLPPR4, AMIGO1, GFRA3, RAC3, FGFR2, NLGN3, ADAM17, EFNB1, USP33,
SLIT3, FAT4, POU4F1, SLITRK2, EDN3, PTK2, UNC5D, SEMA4B, TNR, PLXNA3, EPHA3, DRAXIN, EFNA2, POU4F2, ISL1, ADGRB1, EPHB2, NTNG1, ACTBL2, SEMA3F, NRXN3, APOA4, SEMA6B, KLF7, DCLK1,
RYK, PRICKLE1, EFNB3, PTPRM, POTEKP, IGSF9, EFNA5, CSF1R, SPAST, RTN4RL1, MMP2, NTN1, NTN4, ISL2, NECTIN1, SHTN1, CYFIP1, EPHA4, TENM2, PTPRO, SEMA6A, ALCAM, ROBO1, CHN1, SEMA3A,
POTEI, ACTG1, MYCBP2, RET, SCN11A, RTN4RL2, NTRK1, USP9X, KIF5C, SLC9A6, ANK3, WNT7A, NREP, UNC5A, UNC5C, ATL1, RTN4, HMCN2, POTEE, SLIT1, ARHGEF40, CTNNA1, SEMA4F, SOS1, STK11,
SEMA3D, NELL2, CNTNAP1, TENM3, EDN2, PHOX2B, S100A6, CRTAC1, NRXN1, SLITRK3, ROBO4, B4GALT6, SPTBN4, LYPLA2, EPHA10, ENAH, SEMA7A, CTNNA2

GO term: axon development
The progression of an axon over time. Covers axonogenesis (de novo generation of an axon) and axon regeneration (regrowth), as well as processes pertaining to the progression of the axon over time (fasciculation and defasciculation).
Identifier: GO:0061564
Parent terms: is a neuron projection development
Child terms with annotated genes: axonogenesis (277); axonal fasciculation (17); axon regeneration (17)
